Transcription factor: MYF6 (myogenic factor 6)
Species: Homo sapiens
Database: ChEA3 tissue library, skin
Content: genes co-expressed with the factor in samples of this tissue

Co-expressed genes (300):
PPP1R3A, NEB, CSRP3, SMPX, NRAP, TCAP, MB, SLN, MYOT, KLHL41, MYH7, TNNC2, LMOD2, ACTA1, MYBPC2, TNNT3, AMPD1, TNNC1, COX6A2, ACTN2, ATP2A1, MYL1, MYH2, CMYA5, XIRP2,
CKM, MYBPC1, TTN, KLHL40, XIRP1, HJV, MYL2, TRIM54, MYOZ1, CRISP3, MUC7, ZG16B, C6orf58, STATH, ODAM, BPIFB2, CRNN, FDCSP, TRDN, DMBT1, MUC5B, CASQ1, TCN1, PIGR, MYOM1,
SMYD1, KRT4, ENO3, CACNA1S, LYZ, FAM3D, PYGM, MYO18B, DUSP26, AMY1C, TMPRSS11B, TMPRSS11A, PRR4, SMTNL1, RP11-766F14.2, MUC21, TXLNB, STYXL2, KRT13, TNNI2, TNNT1, CA3, STAC3, CASQ2, DES,
DHRS7C, FBP2, LMAN1L, CTNNA3, PIP, GBP6, TNNI1, PDLIM3, ARPP21, SPTB, AGR2, LRRC31, ANKRD23, MGAM2, C10orf71, LRRC26, FNDC5, APOBEC2, ASB5, AC000111.4, SPRR3, SMTNL2, PGAM2, SRL, NR4A3,
RYR1, CAVIN4, CKMT2, NXPE2, ABRA, AGBL1, CTB-79E8.3, HRC, SERPINB11, FAM177B, SGCG, AZGP1, JCHAIN, MYOM3, ANKRD36C, ADPRHL1, MYBPH, MYOZ2, EIF2AK3, LONRF3, LDB3, SYNM, ADAMTS9, MYLK2, MYL11,
PLN, PPARGC1A, TMPRSS11E, NPY6RP, ELF5, TMOD4, KLHL31, RP11-301M17.2, CCL28, UNC45B, EGF, TFF3, SVIL, OBSCN, PKIA, CLIC5, MTND4P20, FBXO40, DMD, EEF1DP8, TC2N, MAL, IL36A, RP11-640M9.4, HCG22,
DUSP29, PEBP4, THBS4, MYL3, MYOM2, PDE4DIP, H3-4, GGTA1P, TCHH, KRTAP19-5, LTF, NUS1P3, KRT38, AC000111.5, RP11-689E3.2, KRT39, CAV3, KRTAP13-1, SHBG, KRTAP19-3, ELAPOR1, KRT83, FABP9, TAS2R5, XBP1,
SH3BGRL2, TGM3, AC096949.1, PDK4, GOLGB1, LRRC30, RPL3L, CACNG1, GOLGA4, DEPTOR, CLDN10, KRTAP6-1, FAM3B, RANBP2, NAMPT, PROM1, KRT71, SLK, KRTAP11-1, SOCS3, GYS2, RP11-451O13.1, ANGPTL1, PDE4D, SLC9A2,
PRR27, KRT43P, PALMD, KRT86, EHF, DADB-110M10.7, XXBAC-BPG32J3.19, DSG4, MYH1, DSC2, NOSTRIN, BEST3, CALHM4, NKX2-3, ANO5, MUSTN1, SH3BGR, CRISP2, RPL13AP5, FILIP1, MIA3, KRT37, RP11-400G3.5, CRYBG3, MTATP6P29,
SPARCL1, SLC25A4, KLK12, LMOD3, FOLH1, PLCL1, SETP21, NUCB2, VGLL2, AKAP9, TMPRSS11D, EDN3, CFTR, ZNF331, MEF2C, KRT32, CTA-125H2.3, PEG3, SLC8A3, SECISBP2L, KRT25, GRIA2, CABS1, KRT85, FGF6,
BMP2KL, SLC10A4, AGL, RP11-384A12.1, JMJD1C, COCH, DNASE2B, SCEL, MTND4P19, RAVER2, ALPK3, VSIG8, LY6G6D, SPINK5, LACRT, GPRC5D, FMO2, KRTAP13-2, CHD1, KRT28, ATP1A2, RP11-130N24.2, CILP, PARM1, RP4-631H13.5,
ATP2B2, TNFRSF11A, DAMA-236L13.19, HECTD1, KRT82, KRT26, KRT33B, SLC6A14, RP11-1037D22.1, PELI1, LRP6, CAST, ABCA8, KRTAP24-1, LPO, CSN3, UCP3, CPEB4, KRT35, ABLIM2, HSPA4L, ITPR2, MGP, TFCP2L1, KRT74
